GO term: regulation of mRNA splicing, via spliceosome
Species: Xenopus laevis
Database: Gene Ontology annotations
Description: Any process that modulates the frequency, rate or extent of mRNA splicing via a spliceosomal mechanism.
Identifier: GO:0048024
Synonyms: regulation of nuclear mRNA splicing, via spliceosome
Parent terms: is a regulation of RNA splicing; is a regulation of mRNA processing
Regulates: regulates mRNA splicing, via spliceosome
Child terms with annotated genes: regulation of alternative mRNA splicing, via spliceosome (23); negative regulation of mRNA splicing, via spliceosome (3); positive regulation of mRNA splicing, via spliceosome (3)
Aspect: biological process
Evidence codes: ISS sequence or structural similarity

Genes annotated directly (3):
- mettl16.L (methyltransferase 16, RNA N6-adenosine L homeolog): acts upstream of or within, ISS
- jmjd6.L (jumonji domain containing 6 L homeolog): acts upstream of or within, ISS
- jmjd6.S (jumonji domain containing 6 S homeolog): acts upstream of or within, ISS

Further genes annotated to more specific terms (27):
arglu1.S, celf3.L, celf3.S, fmr1.L, fmr1.S, nsrp1.L, rbfox2.L, rbfox2.S, rbfox3.S, rbm15.L, rbm15.S, rbm24.L, rbm24.S, rbm5.L, rbm5.S, rbm8a.L, rbm8a.S, rbmx.S, rbpms2.S, rest.L, rest.S, smu1.S, srsf10.L, srsf10.S, tia1.L,
wtap.L, wtap.S
